UMP kinase activity
Arabidopsis thaliana, Gene Ontology annotations

Catalysis of the reaction: ATP + UMP = ADP + UDP.

Identifier: GO:0033862
Parent terms: is a nucleoside monophosphate kinase activity
Aspect: molecular function
Evidence codes: IBA biological aspect of ancestor; IDA direct assay; IEA electronic annotation

Genes annotated directly (6):
- AT3G60961 (P-loop containing nucleoside triphosphate hydrolases superfamily protein): enables, IBA
- AT3G18680 (Amino acid kinase family protein): enables, IDA PMID:30409856; IEA; IBA
- AT3G60180 (P-loop containing nucleoside triphosphate hydrolases superfamily protein): enables, IBA; IEA
- PYR6 (P-loop containing nucleoside triphosphate hydrolases superfamily protein): enables, IDA PMID:9576794; IBA; IEA
- AT3G10030 (aspartate/glutamate/uridylate kinase family protein): enables, IEA
- AT4G25280 (P-loop containing nucleoside triphosphate hydrolases superfamily protein): enables, IBA; IEA
